Organism: Canis lupus familiaris
Source: Gene Ontology annotations
Aspect: biological process
Evidence codes: IEA electronic annotation

Genes annotated directly (1):
- COBL (cordon-bleu WH2 repeat protein): involved in, IEA

GO term: collateral sprouting in absence of injury
The process in which outgrowths develop from the axons of intact undamaged neurons.
Identifier: GO:0048669
Parent terms: is a collateral sprouting
